maintenance of lens transparency
Gallus gallus, Gene Ontology annotations

A homeostatic process in which the lens is maintained in a highly refractive, transparent state to allow for optimal focusing of light on the retina.

Identifier: GO:0036438
Synonyms: maintenance of ocular lens transparency; preservation of lens transparency
Parent terms: is a tissue homeostasis
Aspect: biological process
Evidence codes: IEA electronic annotation; ISS sequence or structural similarity

Genes annotated directly (3):
- MIP (major intrinsic protein of lens fiber): involved in, ISS; IEA
- STK39 (serine/threonine kinase 39): involved in, IEA
- VPS13B (vacuolar protein sorting 13 homolog B): involved in, IEA
